Gene list: GOBP_REGULATION_OF_PROTEIN_LOCALIZATION_TO_CILIARY_MEMBRANE
Species: Mus musculus
Database: MSigDB 2026.2.Mm, GO biological process
Description: regulation of protein localization to ciliary membrane
Exact source: GO:1903567

Members (5):
Grk2, Ift27, Efcab7, Lztfl1, Arrb1
